Organism: Homo sapiens
Source: Probes & Drugs

Targets (7):
- IAP: biochemical pActivity 5.24
- KMT2A (lysine methyltransferase 2A): biochemical pActivity 4.85
- ALPL (alkaline phosphatase, biomineralization associated): biochemical pActivity 5.41
- RORC (RAR related orphan receptor C): biochemical pActivity 4.85
- MEN1 (menin 1): biochemical pActivity 4.85
- ALPG (alkaline phosphatase, germ cell): biochemical pActivity 5.09
- ATM (ATM serine/threonine kinase): biochemical pActivity 4.4

Compound: PD227434
